positive regulation of regulation of vascular associated smooth muscle cell membrane depolarization
Mus musculus, Gene Ontology annotations

Any process that activates or increases the frequency, rate or extent of regulation of vascular smooth muscle cell membrane depolarization.

Identifier: GO:1904199
Synonyms: positive regulation of regulation of vascular smooth muscle cell membrane depolarization; up regulation of regulation of vascular smooth muscle cell membrane depolarization; up-regulation of regulation of vascular smooth muscle cell membrane depolarization; upregulation of regulation of vascular smooth muscle cell membrane depolarization
Parent terms: is a positive regulation of membrane depolarization
Regulates: positively regulates regulation of vascular associated smooth muscle cell membrane depolarization
Aspect: biological process
Evidence codes: ISO sequence orthology; ISS sequence or structural similarity

Genes annotated directly (1):
- Trpm4 (transient receptor potential cation channel, subfamily M, member 4): involved in, ISS; ISO
